Organism: Mus musculus
Source: miEAA, GO Annotations indirect mature

microRNAs (9):
mmu-miR-449b, mmu-miR-34a-5p, mmu-miR-34c-5p, mmu-miR-449a-5p, mmu-miR-449c-5p, mmu-miR-3069-5p, mmu-miR-34b-5p, mmu-miR-546, mmu-miR-331-3p

microRNA set: rRNA (guanosine-2'-O-)-methyltransferase activity (GO:0070039)
